decreased pyroptosis
Mus musculus, Mouse Genome Informatics, Mammalian Phenotype annotations of single-gene genotypes

less than the expected amount or rate of pyroptosis in the whole organism, tissue, or cell population

Identifier: MP:0014364
Synonyms: reduced pyroptosis
Parent terms: is a abnormal pyroptosis

Genes whose perturbation gives this phenotype (1):
- Acss2 (acyl-CoA synthetase short-chain family member 2): Acss2<em22Gpt>/Acss2<em22Gpt> PMID:38515158
